PMC7770493 F2
Homo sapiens, Enrichr library PFOCR Pathways 2023

Study: PMC7770493
Set type: genes read from a pathway figure of a published paper
Resource: https://pfocr.wikipathways.org/

Genes (11):
- AKAP1 (A-kinase anchoring protein 1)
- BAD (BCL2 associated agonist of cell death)
- CHCHD3 (coiled-coil-helix-coiled-coil-helix domain containing 3)
- MTX2 (metaxin 2)
- PDE4A (phosphodiesterase 4A)
- PPL (periplakin)
- RAB32 (RAB32, member RAS oncogene family)
- SRC (SRC proto-oncogene, non-receptor tyrosine kinase)
- STAR (steroidogenic acute regulatory protein)
- TSPO (translocator protein)
- VDAC1 (voltage dependent anion channel 1)
